# sulfurtransferase activity

Organism: Schizosaccharomyces pombe
Source: Gene Ontology annotations
Aspect: molecular function
Evidence codes: IBA biological aspect of ancestor; IEA electronic annotation

Catalysis of the transfer of sulfur atoms from one compound (donor) to another (acceptor).

Genes annotated directly (1):
- ctu2 (cytosolic thiouridylase subunit Ctu2): enables, IBA

Genes annotated directly: enables, IEA (4):
lip5, slm3, tum1, uba42

Further genes annotated to more specific terms (6):
bio2, ctu1, nfs1, rdl2, SPOM_SPAC11D3.10, SPOM_SPCC777.03C

Identifier: GO:0016783
Synonyms: sulphurtransferase activity
Parent terms: is a transferase activity, transferring sulphur-containing groups
Child terms with annotated genes: biotin synthase activity (1); thiosulfate-cyanide sulfurtransferase activity (3); 3-mercaptopyruvate sulfurtransferase activity (1); lipoate synthase activity (1); cysteine desulfurase activity (3); tRNA-uridine 2-sulfurtransferase activity (3)
